Gene set: CDK13
Species: Homo sapiens
Database: Harmonizome dataset PhosphoSitePlus Substrates of Kinases
Description: cyclin-dependent kinase 13. The protein encoded by this gene is a member of the cyclin-dependent serine/threonine protein kinase family. Members of this family are well known for their essential roles as master switches in cell cycle control. The exact function of this protein has not yet been determined, but it may play a role in mRNA processing and may be involved in regulation of hematopoiesis. Alternatively spliced transcript variants have been described.[provided by RefSeq, Dec 2009] (NCBI Entrez Gene Database, 8621)
Link: http://www.ncbi.nlm.nih.gov/gene/8621
Set type: kinase
Association: substrate-kinase associations from low-throughput or high-throughput phosphoproteomics data
Measurement: association by data aggregation

Genes (1):
- POLR2A (RNA polymerase II subunit A)
